# brain development

Organism: Danio rerio
Source: ZFIN single-gene phenotypes, by affected structure or process
Aspect: biological process

The process whose specific outcome is the progression of the brain over time, from its formation to the mature structure. Brain development begins with patterning events in the neural tube and ends with the mature structure that is the center of thought and emotion. The brain is responsible for the coordination and control of bodily activities and the interpretation of information from the senses (sight, hearing, smell, etc.).

Genes whose perturbation gives this phenotype (121):
- adcyap1a (adenylate cyclase activating polypeptide 1a): (disrupted) WT + MO1-adcyap1a + MO2-adcyap1a ZDB-PUB-060816-2
- adcyap1b (adenylate cyclase activating polypeptide 1b): (disrupted) WT + MO1-adcyap1b + MO2-adcyap1b ZDB-PUB-060816-2
- ahcyl1 (adenosylhomocysteinase like 1): (disrupted) WT + MO2-ahcyl1 ZDB-PUB-060616-32; (disrupted) WT + MO1-ahcyl1 ZDB-PUB-060616-32
- alox12 (arachidonate 12-lipoxygenase): (delayed) AB + MO1-alox12 ZDB-PUB-111207-10
- atl: (disrupted) atl<tc234b/tc234b> ZDB-PUB-081217-2
- badb (BCL2 associated agonist of cell death b): (process quality) AB + MO4-badb ZDB-PUB-210603-2
- bcl11aa (BCL11 transcription factor A a): (disrupted) AB + MO2-bcl11aa + MO4-tp53 ZDB-PUB-161007-22
- bcl11ab (BCL11 transcription factor A b): (disrupted) AB + MO1-bcl11ab + MO4-tp53 ZDB-PUB-161007-22
- bicdl1 (BICD family like cargo adaptor 1): (process quality) WT + MO1-bicdl1 + MO2-bicdl1 ZDB-PUB-100408-14
- birc6-as2 (birc6 antisense RNA 2): (disrupted) WT + MO3-birc6-as2 ZDB-PUB-120109-1; (disrupted) WT + MO1-birc6-as2 + MO2-birc6-as2 ZDB-PUB-120109-1
- capn1a (calpain 1, (mu/I) large subunit a): (disrupted) AB/TU + MO1-capn1a ZDB-PUB-160507-4
- ccsapb (centriole, cilia and spindle associated protein b): (disrupted) AB + MO1-ccsapb + MO4-tp53 ZDB-PUB-120412-14
- cep290 (centrosomal protein 290): (disrupted) cep290<sa1383/sa1383> ZDB-PUB-220614-4
- cln3 (CLN3 lysosomal/endosomal transmembrane protein, battenin): (disrupted) TL + MO1-cln3 ZDB-PUB-160622-4
- clp1 (cleavage factor polyribonucleotide kinase subunit 1): (disrupted) clp1<amc1/amc1> ZDB-PUB-140513-86
- cnbpa (CCHC-type zinc finger, nucleic acid binding protein a): (disrupted) WT + MO2-cnbpa ZDB-PUB-111027-14
- cnnm2a (cyclin and CBS domain divalent metal cation transport mediator 2a): (disrupted) TL + MO1-cnnm2a ZDB-PUB-140513-217
- cnnm2b (cyclin and CBS domain divalent metal cation transport mediator 2b): (disrupted) TL + MO1-cnnm2b ZDB-PUB-140513-217
- coasy (Coenzyme A synthase): (process quality) AB + MO1-coasy ZDB-PUB-161129-5
- crb2a (crumbs cell polarity complex component 2a): (disrupted) crb2a<m98/m98> ZDB-PUB-081217-2
- ctnnd1 (catenin delta 1): (disrupted) WT + MO3-ctnnd1 ZDB-PUB-120823-4
- ddc (dopa decarboxylase): (disrupted) AB/TU + MO1-ddc ZDB-PUB-130903-34
- dysf (dysferlin, limb girdle muscular dystrophy 2B (autosomal recessive)): (disrupted) AB + MO2-dysf ZDB-PUB-110907-39; (disrupted) AB + MO1-dysf ZDB-PUB-110907-39; (disrupted) AB + MO3-dysf ZDB-PUB-110907-39
- eif3ha (eukaryotic translation initiation factor 3, subunit H, a): (disrupted) AB/TU + MO3-eif3ha ZDB-PUB-100601-7; (disrupted) AB/TU + MO2-eif3ha ZDB-PUB-100601-7
- emilin1a (elastin microfibril interfacer 1a): (disrupted) icm05Tg + MO1-emilin1a ZDB-PUB-200125-12
- esr2a (estrogen receptor 2a): (process quality) WT + MO2-esr2a ZDB-PUB-110110-11; (process quality) WT + MO2-esr2a + MO4-tp53 ZDB-PUB-110110-11
- exosc5 (exosome component 5): (disrupted) zf148Tg + CRISPR1-exosc5 ZDB-PUB-200805-1; (disrupted) ku20Tg + CRISPR1-exosc5 ZDB-PUB-200805-1
- exosc8 (exosome component 8): (disrupted) rw0Tg + MO2-exosc8 ZDB-PUB-140706-19; (disrupted) rw0Tg + MO1-exosc8 + MO4-tp53 ZDB-PUB-140706-19; (disrupted) rw0Tg + MO1-exosc8 ZDB-PUB-140706-19
- gas2l3 (growth arrest specific 2 like 3): (disrupted) AB + MO1-gas2l3 ZDB-PUB-140819-3
- hdc (histidine decarboxylase): (disrupted) WT + MO1-hdc ZDB-PUB-110907-18
- kdm6a (lysine demethylase 6A): (process quality) AB/TL + MO3-kdm6a + MO4-kdm6a ZDB-PUB-150515-6
- kdm6al (lysine (K)-specific demethylase 6A, like): (process quality) AB/TL + MO2-kdm6al + MO3-kdm6al ZDB-PUB-150515-6
- kif14 (kinesin family member 14): (disrupted) kif14<sa24165/sa24165> ZDB-PUB-181103-10
- kirrel2 (kirre like nephrin family adhesion molecule 2): (delayed) WT + MO4-kirrel3l ZDB-PUB-111122-36
- kmt2d (lysine methyltransferase 2D): (process quality) AB/TL + MO2-kmt2d + MO3-kmt2d ZDB-PUB-150515-6
- lepa (leptin a): (disrupted) WT + MO2-lepa ZDB-PUB-120802-10
- lepr (leptin receptor): (disrupted) WT + MO1-lepr ZDB-PUB-120802-10
- lnf: (disrupted) lnf<m551/m551> ZDB-PUB-081217-2
- lrsam1 (leucine rich repeat and sterile alpha motif containing 1): (disrupted) TL + MO2-lrsam1 ZDB-PUB-111027-44; (disrupted) TL + MO1-lrsam1 ZDB-PUB-111027-44
- marcksa (myristoylated alanine-rich protein kinase C substrate a): (disrupted) WT + MO1-marcksa ZDB-PUB-110803-56; (disrupted) WT + MO2-marcksa ZDB-PUB-110803-56; (disrupted) WT + MO1-marcksa + MO4-tp53 ZDB-PUB-110803-56
- marcksb (myristoylated alanine-rich protein kinase C substrate b): (disrupted) WT + MO2-marcksb ZDB-PUB-110803-56; (disrupted) WT + MO1-marcksb ZDB-PUB-110803-56; (disrupted) WT + MO1-marcksb + MO4-tp53 ZDB-PUB-110803-56
- mbtps1 (membrane-bound transcription factor peptidase, site 1): (disrupted) mbtps1<hi1487Tg> ZDB-PUB-110519-27
- mctp2b (multiple C2 domains, transmembrane 2b): (disrupted) AB + CRISPR1-mctp2b + CRISPR2-mctp2b + CRISPR3-mctp2b ZDB-PUB-200201-3
- med12 (mediator complex subunit 12): (disrupted) med12<y82/y82> ZDB-PUB-130201-2
- nedd1 (NEDD1 gamma-tubulin ring complex targeting factor): (disrupted) WT + MO1-nedd1 + MO2-nedd1 ZDB-PUB-100223-12
- nes (nestin): (disrupted) AB + MO2-nes ZDB-PUB-100223-59; (disrupted) AB + MO1-nes ZDB-PUB-100223-59
- notum1a (notum, palmitoleoyl-protein carboxylesterase a): (delayed) AB/TU + MO2-notum1a ZDB-PUB-120607-16
- oip5-as1 (oip5 antisense RNA 1): (disrupted) WT + MO1-oip5-as1 ZDB-PUB-120109-1; (disrupted) WT + MO4-oip5-as1 ZDB-PUB-120109-1
- pals1a (protein associated with LIN7 1, MAGUK p55 family member a): (disrupted) pals1a<m227/m227> ZDB-PUB-081217-2
- pcsk7 (proprotein convertase subtilisin/kexin type 7): (disrupted) AB + MO1-pcsk7 + MO4-tp53 ZDB-PUB-131202-1; (disrupted) AB + MO2-pcsk7 ZDB-PUB-131202-1; (disrupted) AB + MO1-pcsk7 ZDB-PUB-131202-1; 1 more
- pgap3 (post-GPI attachment to proteins phospholipase 3): (delayed) AB + MO1-pgap3 + MO4-tp53 ZDB-PUB-200731-13
- phf8 (PHD finger protein 8): (delayed) WT + MO1-phf8 ZDB-PUB-100719-42
- pja2 (praja ring finger ubiquitin ligase 2): (disrupted) WT + MO1-pja2 ZDB-PUB-171003-3
- plxna1a (plexin A1a): (decreased process quality) AB/TL + MO2-plxna1a ZDB-PUB-210601-8
- ppm1kb (protein phosphatase, Mg2+/Mn2+ dependent 1Kb): (disrupted) AB + MO1-ppm1kb ZDB-PUB-070330-30; (disrupted) AB + MO2-ppm1kb ZDB-PUB-070330-30
- prkci (protein kinase C, iota): (disrupted) prkci<m567/m567> ZDB-PUB-081217-2
- psen1 (presenilin 1): (disrupted) psen1<hu2547/hu2547> (TL) ZDB-PUB-130201-7
- qdprb.1 (quinoid dihydropteridine reductase b, tandem duplicate 1): (disrupted) AB + MO1-qdprb.1 ZDB-PUB-190418-19; (disrupted) AB + MO1-qdprb.1 + MO4-tp53 ZDB-PUB-190418-19; (disrupted) AB + MO2-qdprb.1 ZDB-PUB-190418-19
- ralgapa1 (Ral GTPase activating protein catalytic subunit alpha 1): (delayed) WT + MO2-ralgapa1 ZDB-PUB-090914-36; (delayed) WT + MO1-ralgapa1 ZDB-PUB-090914-36
- satb2 (SATB homeobox 2): (decreased process quality) satb2<svn1/svn1> ZDB-PUB-211022-41
- sema4d (sema domain, immunoglobulin domain (Ig), transmembrane domain (TM) and short cytoplasmic domain, (semaphorin) 4D): (disrupted) WT + MO1-sema4d ZDB-PUB-130322-37
- shank3a (SH3 and multiple ankyrin repeat domains 3a): (delayed) WT + MO2-shank3a ZDB-PUB-150418-11
- slc16a2 (solute carrier family 16 member 2): (disrupted) AB + MO5-slc16a2 ZDB-PUB-140601-8; (process quality) WT + MO3-slc16a2 ZDB-PUB-140513-223; (disrupted) AB + MO4-tp53 + MO5-slc16a2 ZDB-PUB-140601-8
- spop (speckle type BTB/POZ protein): (disrupted) WT + MO1-spop ZDB-PUB-150917-5; (disrupted) WT + MO2-spop ZDB-PUB-150917-5
- syngap1b (synaptic Ras GTPase activating protein 1b): (delayed) WT + MO1-syngap1b ZDB-PUB-150418-11
- trappc11 (trafficking protein particle complex subunit 11): (process quality) AB + MO1-trappc11 ZDB-PUB-230226-32
- trim69 (tripartite motif containing 69): (disrupted) WT + MO1-trim69 ZDB-PUB-160407-2
- tuba1a (tubulin, alpha 1a): (disrupted) WT + MO1-tuba1a ZDB-PUB-100211-4; (disrupted) WT + MO2-tuba1a ZDB-PUB-100211-4
- unm_t30158: (quality) unm_t30158<t30158> (TU) ZDB-PUB-060606-1
- unm_t30182: (quality) unm_t30182<t30182> (TU) ZDB-PUB-060606-1
- unm_t30183: (quality) unm_t30183<t30183> (TU) ZDB-PUB-060606-1
- unm_t30202: (quality) unm_t30202<t30202> (TU) ZDB-PUB-060606-1
- unm_t30204: (quality) unm_t30204<t30204> (TU) ZDB-PUB-060606-1
- unm_t30205: (quality) unm_t30205<t30205> (TU) ZDB-PUB-060606-1
- unm_t30221: (quality) unm_t30221<t30221> (TU) ZDB-PUB-060606-1
- unm_t30223: (quality) unm_t30223<t30223> (TU) ZDB-PUB-060606-1
- unm_t30224: (quality) unm_t30224<t30224> (TU) ZDB-PUB-060606-1
- unm_t30225: (quality) unm_t30225<t30225> (TU) ZDB-PUB-060606-1
- unm_t30226: (quality) unm_t30226<t30226> (TU) ZDB-PUB-060606-1
- unm_t30241: (quality) unm_t30241<t30241> (TU) ZDB-PUB-060606-1
- unm_t30243: (quality) unm_t30243<t30243> (TU) ZDB-PUB-060606-1
- unm_t30244: (quality) unm_t30244<t30244> (TU) ZDB-PUB-060606-1
- unm_t30246: (quality) unm_t30246<t30246> (TU) ZDB-PUB-060606-1
- unm_t30274: (quality) unm_t30274<t30274> (TU) ZDB-PUB-060606-1
- unm_t30275: (quality) unm_t30275<t30275> (TU) ZDB-PUB-060606-1
- unm_t30278: (quality) unm_t30278<t30278> (TU) ZDB-PUB-060606-1
- unm_t30307: (quality) unm_t30307<t30307> (TU) ZDB-PUB-060606-1
- unm_t30309: (quality) unm_t30309<t30309> (TU) ZDB-PUB-060606-1
- unm_t30853: (quality) unm_t30853<t30853> (TU) ZDB-PUB-060606-1
- unm_t30859: (quality) unm_t30859<t30859> (TU) ZDB-PUB-060606-1
- unm_t30890: (quality) unm_t30890<t30890> (TU) ZDB-PUB-060606-1
- unm_t30920: (quality) unm_t30920<t30920> (TU) ZDB-PUB-060606-1
- unm_t30921: (quality) unm_t30921<t30921> (TU) ZDB-PUB-060606-1
- unm_t30946: (quality) unm_t30946<t30946> (TU) ZDB-PUB-060606-1
- unm_t30947: (quality) unm_t30947<t30947> (TU) ZDB-PUB-060606-1
- unm_t30948: (quality) unm_t30948<t30948> (TU) ZDB-PUB-060606-1
- unm_t31008: (quality) unm_t31008<t31008> (TU) ZDB-PUB-060606-1
- unm_t31009: (quality) unm_t31009<t31009> (TU) ZDB-PUB-060606-1
- unm_t31010: (quality) unm_t31010<t31010> (TU) ZDB-PUB-060606-1
- unm_t31011: (quality) unm_t31011<t31011> (TU) ZDB-PUB-060606-1
- unm_t31087: (quality) unm_t31087<t31087> (TU) ZDB-PUB-060606-1
- unm_t31154: (quality) unm_t31154<t31154> (TU) ZDB-PUB-060606-1
- unm_t31156: (quality) unm_t31156<t31156> (TU) ZDB-PUB-060606-1
- unm_t31288: (quality) unm_t31288<t31288> (TU) ZDB-PUB-060606-1
- unm_t31289: (quality) unm_t31289<t31289> (TU) ZDB-PUB-060606-1
- unm_t31337: (quality) unm_t31337<t31337> (TU) ZDB-PUB-060606-1
- unm_t31338: (quality) unm_t31338<t31338> (TU) ZDB-PUB-060606-1
- unm_t31414: (quality) unm_t31414<t31414> (TU) ZDB-PUB-060606-1
- unm_t31415: (quality) unm_t31415<t31415> (TU) ZDB-PUB-060606-1
- unm_t31435: (quality) unm_t31435<t31435> (TU) ZDB-PUB-060606-1
- unm_t31436: (quality) unm_t31436<t31436> (TU) ZDB-PUB-060606-1
- unm_t31490: (quality) unm_t31490<t31490> (TU) ZDB-PUB-060606-1
- unm_t31492: (quality) unm_t31492<t31492> (TU) ZDB-PUB-060606-1
- vwc2l (von Willebrand factor C domain containing 2 like): (disrupted) WT + MO1-vwc2l ZDB-PUB-091101-10; (disrupted) WT + MO2-vwc2l ZDB-PUB-091101-10
- wls (Wnt ligand secretion mediator): (disrupted) WT + MO1-wls ZDB-PUB-100726-22; (disrupted) WT + MO2-wls ZDB-PUB-100726-22
- yap1 (Yes1 associated transcriptional regulator): (disrupted) AB + MO2-yap1 ZDB-PUB-090429-7
- yy1a (YY1 transcription factor a): (disrupted) WT + MO1-yy1a ZDB-PUB-160301-1
- zeb2b (zinc finger E-box binding homeobox 2b): (disrupted) AB + MO5-zeb2b ZDB-PUB-130322-38
- znf143a (zinc finger protein 143a): (disrupted) AB/TL + CRISPR1-znf143a + CRISPR2-znf143a + CRISPR3-znf143a ZDB-PUB-200124-1
- znf143b (zinc finger protein 143b): (disrupted) AB/TL + CRISPR1-znf143b + CRISPR2-znf143b + CRISPR3-znf143b ZDB-PUB-200124-1
- zon: (disrupted) zon<m163/m163> ZDB-PUB-081217-2

Further genes annotated to more specific terms (186):
klf8, ulk2, lmx1ba, slc25a46, cldn5a, pcdh19, fgf16, axin1, rem2, rfng, ntn1a, fgfr2, spaw, pknox1.1, hoxb1a, pcdh10b, tp53, ctnna1, vwc2, lrp5, slc7a6os, camk2n2b, aldh1a2, epha4a, mafba,
anos1a, daam1a, tbx2b, has2, rras, tdgf1, fezf1, cetn4, fgf8a, dyrk1b, fgf19, sec61a1a, kctd12.2, atp13a2, wnt8b, cdc42se1, roraa, kcnh1a, lamc1, camk2n2a, zic2a, arl13b, apc, ctnnb2, cyp26b1,
fezf2, noto, foxg1a, boc, ppp1r12a, rax, lgi1b, f2, zfp36l2, pnpo, met, crppa, notch3, gli1, hnf1ba, camk2a, appb, nr4a2b, cdh2, atxn7, lamb1a, kctd13, znf644a, tcf7l1b, bmp2b,
atoh1c, csrnp1b, wdr73, myh9b, gbx1, mkxa, rps19, arxa, pitx2, emx3, mdga2a, pax6b, sox2, igsf10, ccn2a, pax2a, ndr2, spry4, mych, nin, irx1b, wnt1, dab1a, nsfa, bmp7a,
zic2b, gli2b, zic1, slc2a2, fgf22, hoxb1b, spg11, enpp2, auts2a, kars1, myh10, olig2, vldlr, rbfox1, cnr1, prickle1b, atp1a1a.1, alcamb, sox14, ncor1, kcnh1b, setdb2, slc48a1b, rbm7, reln,
egr2b, loxa, cdh11, socs3b, chd8, LOC101883808, atg4da, pou5f3, phox2a, robo2, nr4a2a, gdf3, dcaf7, gli2a, nrg1, grhl2b, hdac1, rac3b, gbx2, epb41l5, vsx1, lgr4, dld, pax6a, camk2b2,
nlk2, sim1a, eya1, lef1, neflb, wnt11f2, ntn1b, grhl3, smad5, agrn, disc1, cars2, tp73, fgf3, rpl11, jupa, exosc3, scrt2, gli3, ctcf, smo, pnn, upf3a, lpar3, foxl1,
dicer1, mib1, ecrg4a, camk2g1, chmp1a, dmrta2, arnt2, tcf7l1a, fbxo5, ptpro, bsx

Identifier: GO:0007420
Parent terms: is a animal organ development; part of central nervous system development; part of head development
Child terms with annotated genes: ventricular system development (15); forebrain development (82); midbrain development (21); hindbrain development (81); midbrain-hindbrain boundary development (27); brain segmentation (4); brain morphogenesis (21)
